GO term: positive regulation of neuronal action potential
Species: Macaca mulatta
Database: Gene Ontology annotations
Description: Any process that activates or increases the frequency, rate or extent of neuronal action potential.
Identifier: GO:1904457
Synonyms: up regulation of neuronal action potential; up-regulation of neuronal action potential; upregulation of neuronal action potential
Parent terms: is a positive regulation of action potential; is a positive regulation of transmission of nerve impulse; is a regulation of neuronal action potential
Regulates: positively regulates neuronal action potential
Aspect: biological process
Evidence codes: IEA electronic annotation

Genes annotated directly (1):
- GBA1 (glucosylceramidase beta 1): involved in, IEA
